Organism: Homo sapiens
Source: Harmonizome dataset PFOCR Pathway Figure Associations 2023
Set type: pathway

Genes (8):
- EGF (epidermal growth factor)
- EGFR (epidermal growth factor receptor)
- GLI1 (GLI family zinc finger 1)
- IL1A (interleukin 1 alpha)
- KRAS (KRas proto-oncogene, GTPase)
- PDGFRA (platelet derived growth factor receptor alpha)
- RORA (RAR related orphan receptor A)
- SHH (sonic hedgehog signaling molecule)

Set: PMC2964899__F5
Cellular events and signaling elements involved in the regulation of SHH expression, GLI activation, and mediation of the Hh activation-induced cellular response (Pathway Figure Optical Character Recognition, )
Study: PMC2964899
Link: https://pfocr.wikipathways.org/figures/PMC2964899__F5.html
